Organism: Homo sapiens
Source: Harmonizome dataset HPO Gene-Disease Associations
Set type: phenotype
Association: gene-phenotype associations by mapping disease genes to disease phenotypes
Measurement: association by data aggregation

Genes (569):
AASS, ABCA12, ABCC2, ABCC6, ABCD4, ACAD9, ACADM, ACADS, ACADVL, ACE, ACSF3, ACSL4, ACTN4, ACVRL1, ADA, ADA2, ADAMTS13, AGGF1, AGK, AGPAT2, AGT, AGTR1, AGXT, AHI1, AIP,
ALDH4A1, ALDOB, ALG1, ALMS1, ALOX12B, ALPL, AMMECR1, AMN, AMT, ANKS6, AP2S1, APOA1, APOE, APRT, AQP2, ARG1, ARHGDIA, ARL6, ARSB, ASAH1, ASL, ATP5F1E, ATP6V0A4, ATP6V1B1, ATP7A,
ATP7B, ATPAF2, ATRX, AVP, AVPR2, BAZ1B, BBIP1, BBS1, BBS10, BBS12, BBS2, BBS4, BBS5, BBS7, BBS9, BCR, BCS1L, BMPR1A, BRCA2, BRIP1, BSCL2, BSND, BTD, BTK, C1QA,
C1QB, C1QC, C1R, C3, C4A, CA2, CAMKMT, CARD9, CASP10, CASR, CAV1, CBS, CC2D2A, CCN2, CCNQ, CCR6, CD151, CD2AP, CD320, CD59, CDKN1C, CEP290, CEP83, CFH, CFHR5,
CFI, CFTR, CHD7, CHRM3, CHST14, CIITA, CISD2, CLCN5, CLCNKA, CLCNKB, CLDN16, CLDN19, CLEC7A, CLIP2, COA5, COL1A1, COL3A1, COL4A1, COL4A3, COL4A4, COL4A5, COL5A1, COL5A2, COL7A1, COQ2,
COQ6, COQ8B, COX10, COX14, COX20, COX6B1, CP, CPS1, CPT1A, CPT2, CRKL, CTH, CTLA4, CTNS, CUBN, CYP11A1, CYP11B2, CYP21A2, CYP24A1, CYP27B1, CYP4F22, D2HGDH, DCLRE1C, DGKE, DGUOK,
DHTKD1, DIS3L2, DLD, DNAJC19, DNASE1L3, DYNC2H1, DYNC2I1, DYNC2I2, EFEMP2, EHHADH, EHMT1, EIF2AK3, ELN, ELP1, ENG, EPCAM, ERCC4, ERCC6, ERCC8, ETFA, ETFB, ETFDH, ETHE1, EXT1, EYA1,
FAH, FAM20A, FAN1, FANCA, FANCB, FANCC, FANCD2, FANCE, FANCF, FANCG, FANCI, FANCL, FANCM, FARS2, FASTKD2, FBLN5, FBXL4, FGA, FGF10, FGF23, FGFR1, FGFR2, FGFR3, FH, FKRP,
FLVCR1, FMO3, FMR1, FN1, FOS, FOXC2, FOXI1, FTCD, FUCA1, FUZ, FXYD2, G6PC1, GALE, GALNS, GALNT3, GALT, GATA1, GATA3, GATA6, GATM, GBA1, GBE1, GCDH, GCSH, GDF2,
GLA, GLB1, GLDC, GLIS2, GLYCTK, GNA11, GNAS, GNAS-AS1, GNPTAB, GNS, GRHPR, GSN, GTF2I, GTF2IRD1, GUCY2D, GUSB, H19, HADH, HADHA, HADHB, HBB, HCFC1, HDAC8, HESX1, HGD,
HGSNAT, HIBCH, HIC1, HLA-B, HLA-DPB1, HLA-DRB1, HLCS, HMBS, HMGCL, HMOX1, HNF1B, HOGA1, HOXA13, HPRT1, HPS1, HPSE2, HRAS, HYAL1, IDH2, IDS, IDUA, IFIH1, IFT122, IFT140, IFT172,
IFT27, IFT43, IFT80, IGHV4-34, IL10, IL12RB2, IL17F, IL17RA, IL23R, IL2RG, IL7R, INF2, INPP5E, INPPL1, INSR, INVS, IQCB1, IRF5, ISCU, ITGA3, ITGA8, IVD, JAG1, KCNE5, KCNJ1,
KCNJ10, KCNJ5, KCTD1, KIF1B, KL, KRAS, LAMB2, LCAT, LDHA, LHX1, LIG4, LIMK1, LIPN, LMBRD1, LMNB2, LMX1B, LPIN1, LPIN2, LRIG2, LRP2, LRRFIP2, LYZ, LZTFL1, MAFB, MAPK1,
MCCC1, MCCC2, MCEE, MEFV, MKKS, MKS1, MLH1, MLH3, MMAA, MMAB, MMACHC, MMADHC, MMUT, MNX1, MOCS1, MOCS2, MPC1, MSH2, MSH6, MT-CO1, MT-CO2, MT-CO3, MT-ND1, MT-ND4, MT-ND5,
MT-ND6, MT-TE, MT-TF, MT-TH, MT-TK, MT-TL1, MT-TQ, MT-TS1, MT-TS2, MT-TW, MTHFR, MTR, MTRR, MUC1, MYD88, MYH9, MYO1E, NAGA, NAGLU, NBN, NEK8, NEU1, NHERF1, NIPAL4, NIPBL,
NLRP3, NME1, NOD2, NOTCH2, NPHP1, NPHP3, NPHP4, NPHS1, NPHS2, NR0B1, NR3C1, NT5C3A, OCLN, OCRL, OFD1, OTC, OTX2, OXCT1, PAFAH1B1, PAH, PALB2, PAPSS2, PAX2, PC, PCCA,
PCCB, PDSS2, PET100, PEX1, PEX19, PEX5, PEX7, PFKM, PGAM2, PGK1, PGM3, PHEX, PHKA1, PHYH, PIEZO1, PIGA, PIGT, PIK3CA, PKD1, PKD2, PKHD1, PLCE1, PLG, PLOD2, PLP1,
PMM2, PMS1, PMS2, PNP, POLG, POU6F2, PPM1B, PREPL, PRKCD, PRODH, PROKR2, PRPS1, PRTN3, PSTPIP1, PTH1R, PTPN22, PTPN3, PTPRO, PYGM, RAB40AL, RAD21, RAD51C, RAG1, RAG2, REN,
RET, RFC2, RFX5, RFXANK, RFXAP, RMND1, RMRP, RPGRIP1L, RRM2B, RYR1, SALL1, SARS2, SCARB2, SCNN1A, SCNN1B, SCNN1G, SDCCAG8, SDHB, SDHD, SERAC1, SERPINA1, SGSH, SIX1, SIX5, SLC12A1,
SLC12A3, SLC16A12, SLC17A5, SLC19A2, SLC1A1, SLC22A12, SLC25A20, SLC26A4, SLC2A2, SLC2A9, SLC34A1, SLC34A3, SLC36A2, SLC37A4, SLC3A1, SLC46A1, SLC4A1, SLC4A4, SLC52A2, SLC5A1, SLC5A2, SLC6A19, SLC6A20, SLC7A7, SLC7A9,
SLITRK6, SLX4, SMAD4, SMARCAL1, SMC1A, SMC3, SNAP29, SOX2, SOX3, SPINK5, SQSTM1, STAR, STAT1, STAT4, STS, STX16, SUCLA2, SUCLG1, SUMF1, SUOX, TACO1, TAT, TBL2, TCN2, TGFBR2,
TGM1, THOC6, TK2, TLR4, TMEM138, TMEM216, TMEM231, TMEM237, TMEM67, TMEM70, TNFRSF11A, TNFRSF11B, TNFRSF1A, TNXB, TP63, TRAF3IP2, TREX1, TRIM32, TRPC6, TRPS1, TSC1, TSC2, TTC21B, TTC8, UMOD,
UMPS, UQCC2, UROS, VANGL1, VHL, VIPAS39, VPS13A, VPS33B, WAS, WDPCP, WDR19, WFS1, WIPF1, WT1, XDH, XPNPEP3, YAP1, YWHAE, ZNF423

Gene list: abnormality of the urinary system physiology
Link: http://compbio.charite.de/hpoweb/showterm?id=HP:0011277
